Organism: Homo sapiens
Source: DisGeNET, all sources
Class: Disease or Syndrome

Score below 0.1, mostly text-mined (13):
TGFB1, TP53, CTNNB1, ERBB2, ETV5, FHIT, IGF1, KDR, KRAS, PAX2, SLC2A1, PROM1, CD24

Disease: Atrophic endometrium
UMLS: C0334192
